Organism: Homo sapiens
Source: Enrichr library GTEx Aging Signatures 2021
Set type: genes differentially expressed between older and younger samples
Resource: https://gtexportal.org/

Up-regulated or higher (250):
ABCB5 ACAN ADAMTS14 ADAMTS7P1 ADCYAP1 ADM ADRA2B ADSS1 ALAS2 ALKAL1 APLN APOBEC3H ARHGEF28 ARPP21 ATP6V0CP4 ATRNL1 BNIP3P28 BPIFB4 BRINP1 C20orf203 C5orf46 C8orf34 C8orf34-AS1 CABCOCO1 CCL5
CCNYL2 CCR4 CD40LG CD6 CD69 CD80 CD8A CDKN2A CEMIP CFAP96 CHMP1B2P CLDN14 CLEC3A CLVS2 COL10A1 COL11A1 COXFA4L2 CTLA4 CXCL10 CXCL11 CXCL3 CXCL9 CXCR4 DAPK2 DERL3
DLX1 DLX2 DLX3 DLX4 DMP1 DNAH11 DUSP2 DUXAP8 EDA2R EDN2 EGF EGLN3 EOMES EPHA5 EPHA6 ESM1 F2RL3 FCRL5 FEZF1-AS1 FGF5 FHAD1 FMNL1-AS1 FRZB GABRA4 GABRB1
GABRD GADL1 GALNT3 GALNT5 GBP5 GDF15 GIPR GJA3 GPR174 GPR88 GRIA1 GRIA2 GRID2 GRP GZMK HAMP HBA1 HBA2 HBB HBD HDC HILPDA HLA-DQB1-AS1 HSH2D IBSP
IFITM10 IFNG IL21R IL7R INSYN2B ITGAX ITGB2-AS1 ITK JAKMIP2 JCHAIN KC6 KCNA3 KCNK2 KCNMB2 KCTD16 KRT18 KRT7 KRT86 KRT87P LCN1 LINC00922 LINC01450 LINC01844 LINC02593 LINGO1-AS1
LMO3 LNCTAM34A LOC100419679 LOC100420864 LOC100506474 LOC101928834 LOC101929532 LOC102724849 LOC105375166 LOXHD1 LRRC15 LY6H LY9 MACC1 MARCHF4 MASP1 MCF2 MCOLN2 MEGF10 MGAM MIR137HG MIR210HG MOXD1 MROCKI MROH5
MTHFD2P1 MUC19 MUC3A MZB1 NBPF4 NBPF6 NELL1 NELL2 NME8 NPAS1 NRG1 NRGN NXPH4 OLR1 OR7E2P P2RY10 PCDH10 PCDH10-DT PCDH11X PCDH9 PCLO PENK PF4 PGF PKD2L1
PLA2G7 PLPP4 PODNL1 POT1-AS1 POU2AF1 POU3F4 POU6F2 PPFIA4 PTCHD4 PURPL PYHIN1 RAPGEF4-AS1 REXO6P RGS1 RGS13 ROBO2 RPL13AP11 RPL13AP12 RPRML RPS14P1 RPS15AP30 RTN4R RUNX2 RXFP1 SAMD3
SCG2 SCGB3A2 SCN2A SCN3A SCUBE1 SDS SEMA3E SFTA1P SH2D1A SLAMF7 SLC14A1 SLC25A24P1 SLC26A5 SLC6A15 SMIM43 SOST SOX11 SPHKAP SPIB SPINK1 SPOCK3 SPP1 SSTR5-AS1 STC1 STMN2
STRC STRCP1 SULT1C2 SYT12 TAF5LP1 TBX21 TBX5 THBS2 TIGIT TMEM130 TMEM196 TNR TRAT1 TRIM46 TYMSOS UBASH3A UNC13A UNC5A UNC5B-AS1 UPP2 VCAM1 VEGFA WSCD2 ZBP1 ZCCHC12

Down-regulated or lower (250):
SYN2, UFSP1, STOX1, SERPINA5, DHX40P1, SORBS1, RN7SL181P, HCAR1, HOXC6, AMPH, ADRA1A, C10orf71, HOXA-AS3, RNF17, CLP1, HOXC11, SMG8, DDX28, EPPK1, KCNB2, ENPP6, PNCK, ECEL1, PDE4D, ZNF280B,
SOX30, PIGR, NT5C1A, PPP1R1A, SLC8A2, HOTAIR, ASTN1, TMEM61, PAK5, MKRN3, GAS1, TRARG1, ABCC8, SLC16A12, ASB2, HOXA7, FOXD1, COLGALT2, KCNB1, PGC, CNTF, AQP2, ADAMTS15, PLIN4, CRISPLD2,
RYR3-DT, QRFP, SCUBE3, KCNK3, SLC38A3, GLYATL2, PDZD9, WNK2, AOX1, PI15, GREM2, MUC6, MYLK2, ADRA1D, DCXR-DT, LSAMP, AKR1B15, CENPBD1P, MAP1LC3C, RASSF3, FAM181A-AS1, HOXC10, ACTRT3, NGF-AS1, RXFP2,
TES, CYP1A1, LMO1, BIK, HOXC13, TOX2, RASL10B, CPA2, CYP4B1, ZNF518B, EMX2, ANGPTL1, CTH, LINC01124, SP5, LOC112267871, TDRD5, PDK4, TP53TG3D, PLA2G1B, HSPD1P10, MESTIT1, AKR1B10, DGKG, PROK1,
TIMP4, SERTM1, MAPT, MAPK4, FGF16, SCARA5, SLC6A4, CASQ1, ELMOD1, ADGRD1, LRRC10B, CACNA1G, HOXB8, BOK, HERC2P5, HOXA10-AS, PART1, CCNE1, COCH, LIPF, DES, LINC01736, SOHLH2, SMOC1, POPDC1,
WFDC2, MDGA2, HTRA3, STUM, ITM2C, ADCYAP1R1, LOC102724050, INSYN1, PRIMA1, IGSF10, SH3GL3, NRTN, SPSB4, HR, LOC107985433, ZCCHC24, HOXD8, HPCAL4, HOXA9, IRX1, CDH20, PDZD2, MYORG, GPS2P1, PGA3,
SYNC, TBX1, TNC, STYXL2, HOXC-AS1, POMC, PRKCB, CCDC169, LOC100653233, HPR, EPIST, ENAM, ACTG2, CIDEC, LRRC3, HOXA6, LINC01139, MMP3, LOC101928858, ADGRG4, HOXB5, DCLK1, MAP10, C3orf70, EPAS1,
LOC149844, NTN1, CCDC87, SLC6A2, NALF2, ADGRG2, MMP15, USP54, VANGL2, RBP4, ALKAL2, LGI3, ATP4A, TMEM52, APCDD1, CD101-AS1, LINC00545, SLC2A4, VIT, CPNE6, KLF14, CSMD2, ZFP57, OTC, TACSTD2,
POU4F1, TFF1, GFRA1, ZBTB39, ZNRF3, YBX2, SLC25A18, GREB1, PITX1, SLC9A2, ECHDC3, OR51A9P, REG1B, PLAAT1, ZNRF3-AS1, FBXO16, SLC6A17, CFAP61, RNF126P1, SUSD4, HOXB7, PGA5, LINC02242, WNT9B, ZNF536,
HOXC4, TMEM252, OSR1, LINC02724, LINC01783, HOXC12, SNX10-AS1, REG1A, CALCA, STK33, RGS9BP, DGAT2, REG3G, HOXA5, HOXC8, USH1C, ATP1A2, HOXA10, GRIK4, TRHDE, SERPINF2, CNR1, HOXC9, CBLIF, ENOX1

Gene set: GTEx BloodVessel 20-29 vs 60-69
